positive regulation of peptidase activity
Rattus norvegicus, Gene Ontology annotations

Any process that increases the frequency, rate or extent of peptidase activity, the hydrolysis of peptide bonds within proteins.

Identifier: GO:0010952
Parent terms: is a positive regulation of proteolysis; is a positive regulation of hydrolase activity; is a regulation of peptidase activity
Child terms with annotated genes: positive regulation of aspartic-type peptidase activity (1)
Aspect: biological process
Evidence codes: ISS sequence or structural similarity

Genes annotated directly (1):
- Rcn3 (reticulocalbin 3): involved in, ISS

Further genes annotated to more specific terms (1):
Grn
